Organism: Gallus gallus
Source: Gene Ontology annotations
Aspect: biological process
Evidence codes: IEA electronic annotation

Genes annotated directly: involved in, IEA (9):
- ATF2 (activating transcription factor 2)
- CTBP1 (C-terminal binding protein 1)
- CTBP2 (C-terminal binding protein 2)
- FAM83A (family with sequence similarity 83 member A)
- FFAR4 (free fatty acid receptor 4)
- NPR2 (natriuretic peptide receptor 2)
- SIRT1 (sirtuin 1)
- TLE3 (transducin like enhancer of split 3)
- ZNF423 (zinc finger protein 423)

GO term: white fat cell differentiation
The process in which a relatively unspecialized cell acquires specialized features of a white adipocyte, an animal connective tissue cell involved in energy storage. White adipocytes have cytoplasmic lipids arranged in a unique vacuole.
Identifier: GO:0050872
Synonyms: white adipocyte cell differentiation; white adipocyte differentiation
Parent terms: is a fat cell differentiation
